# suramin binding

Organism: Canis lupus familiaris
Source: Gene Ontology annotations
Aspect: molecular function
Evidence codes: IEA electronic annotation

Binding to suramin, a naphthalenesulfonic acid compound which is used in the treatment of diseases caused by trypanosomes and worms.

Genes annotated directly (1):
- RYR2 (ryanodine receptor 2): enables, IEA

Identifier: GO:0043924
Synonyms: Germanin binding
Parent terms: is a anion binding; is a organic acid binding; is a sulfur compound binding
